guanosine phosphorylase activity
Bos taurus, Gene Ontology annotations

Catalysis of the reaction: guanosine + phosphate = alpha-D-ribose 1-phosphate + guanine.

Identifier: GO:0047975
Parent terms: is a purine-nucleoside phosphorylase activity
Aspect: molecular function
Evidence codes: IEA electronic annotation; ISS sequence or structural similarity

Genes annotated directly (3):
- PNP (purine nucleoside phosphorylase): enables, ISS; IEA
- LOC790312 (purine nucleoside phosphorylase): enables, IEA
- LACC1 (laccase domain containing 1): enables, IEA
